Organism: Schizosaccharomyces pombe
Source: Gene Ontology annotations
Aspect: cellular component
Evidence codes: IBA biological aspect of ancestor; IEA electronic annotation

Genes annotated directly (2):
- ark1 (aurora kinase): is active in, IBA | located in, IEA
- mal3 (microtubule-binding protein Mal3): is active in, IBA | located in, IEA

Further genes annotated to more specific terms (23):
- cdc13 (G2/M B-type cyclin Cdc13)
- kap104 (karyopherin/importin beta family nuclear import signal receptor Kap104)
- klp9 (kinesin-6 family microtubule motor protein Klp9)
- nbl1 (borealin N terminal domain-containing protein)
- pim1 (RCC1 family Ran GEF)
- cut7 (kinesin-5 family plus-end directed microtubule motor, bimC subfamily Cut7)
- klp5 (kinesin-8 family plus-end directed microtubule motor Klp5)
- peg1 (CLASP family microtubule-associated protein)
- ase1 (antiparallel microtubule cross-linking factor Ase1)
- klp6 (kinesin-8 family plus-end directed microtubule motor Klp6)
- rad24 (14-3-3 protein Rad24)
- mdb1 (BRCT domain protein Mdb1)
- plo1 (Polo kinase Plo1)
- dad2 (DASH complex subunit Dad2)
- mcp1 (protein mcp1)
- cut1 (separase)
- bir1 (survivin Bir1)
- clp1 (Cdc14 family protein phosphatase Clp1)
- cdc2 (cyclin-dependent protein kinase Cdk1/Cdc2)
- cdc48 (AAA family ATPase CDC48)
- imp1 (importin alpha family nuclear import signal receptor adaptor Imp1)
- kap95 (karyopherin/importin beta family nuclear import signal receptor Kap95)
- rpn8 (proteasome regulatory subunit Rpn8)

GO term: spindle midzone
The area in the center of the spindle where the spindle microtubules from opposite poles overlap.
Identifier: GO:0051233
Synonyms: central spindle; spindle equator
Parent terms: is a cellular anatomical structure; part of spindle
Child terms with annotated genes: mitotic spindle midzone (25); meiotic spindle midzone (4)
